Organism: Homo sapiens
Source: ChEA3 tissue library, cervix
Content: genes co-expressed with the factor in samples of this tissue

Co-expressed genes (300):
BNIP3P28, NR1I3, RP11-346I3.2, FTH1P10, CTC-338M12.13, CLEC2D, RP11-382D8.5, AIM2, ETFBKMT, IL2RG, RP11-44F14.1, ST3GAL6, ZNF708, CASP1, FUT2BP, FGR, CTB-167G5.6, ELOC, RIT1, RP11-631M6.2, JMJD1C, RP11-87C12.2, TLCD3B, ZNF267, SNAP23,
CYP3A43, MTRNR2L3, HAVCR2, FCER1G, CTC-539A10.7, MLANA, LY96, LILRA2, AP000281.1, TFEC, RABGEF1, ATF7IP2, TMEM50B, ZFAND2A, FAM9C, SLC9A4, IZUMO1, RP11-190C22.1, TANK, RAMAC, CLEC2B, SPINK1, CLEC12A, RP11-139K1.2, MRPS18C,
SDCBP, PHACTR3, ARFGAP3, GLRX, TBC1D7, FAM74A4, Z97634.3, P2RX7, ANKRD22, CD48, MEFV, KLRB1, CD53, PIK3CG, FBXO6, PNPLA8, LAMTOR3, CYTIP, DNTTIP2, MMP10, IGSF6, SLC25A21, ADGRE3, RENBP, OR7D2,
PRR19, GRM6, FCAR, PLEK, RNASE2, C9orf72, RPL21P126, SFR1, AC110926.4, HSP90AA2P, RP5-859M6.1, ARHGAP15, DEFA1, RP11-157G21.2, CLEC7A, CH17-60O17.11, IGHVII-44-2D, RASGEF1B, LILRB5, ZNF665, RP11-1348G14.1, MRPS33, TREM1, AC090498.1, RGS2,
RPS4XP6, NPFFR1, GABARAPL2, AL592183.1, IL17A, ZNF701, SNX10, SLAMF6, NMNAT1, RP11-466F5.6, AQP9, FCRL2, UBBP4, MTND2P12, BST1, PHF11, ZNF681, SLC9A9, BMPR1B, AC105339.1, HAMP, CLIC2, FNIP2, ITGAX, COX17,
TBK1, LILRA6, DOCK8-AS1, APOBEC3G, APOBEC3D, EPSTI1, CTC-281F24.3, EVI2A, CLEC4E, CTD-2287O16.1, JAKMIP2, EIF1B, AK9, SINHCAFP3, ING3, CD69, RP11-203F10.6, RASGRP3, ZPR1, CYP4F8, SHOC2, RAB8B, TNFSF13B, KCNJ2, TAX1BP1,
ATG3, SELENOK, RP11-588L15.1, ALOX5AP, BAZ2B, APOBEC3A, NEUROD2, RP5-1118D24.2, C1orf54, FTH1P4, CARD16, HPSE, CASP4, LPXN, DPH3, COMMD6, RP11-144L1.8, LCMT2, NOP10, HIKESHI, DGKB, RNF13, OSER1, RP11-229M1.2, GPR84,
TXN, RP11-1072C15.1, BCL2A1, GMFB, ZNF626, CKLF, SERPINA1, SLAMF7, PHACTR1, HTR7P1, VPS29, GVINP1, USP15, DHRS9, SIGLEC5, LRRC34, CLEC4D, FDXACB1, TET2, CCL22, MAP3K13, DNAJC5B, IRAG2, RPL10P1, CXCL14,
AC017079.4, PLAUR, MMP12, CD28, LIPT1, NCF2, OR7E94P, CTSS, ADAMDEC1, PTPRC, HLA-F, ZNF366, LCP2, SCN11A, NCF1, AC016739.2, CYRIA, MT1H, SLC7A7, RPL21P11, CD300E, COXFA4L3, LMNTD1, PCDHA5, RP11-106M7.4,
HLA-DMA, MYL12A, GMFG, PILRA, CWC25, FERMT3, CD86, TYROBP, RPL24P8, LYZ, NHSL2, ENTPD1, BHMT2, AC073055.2, ATP6V1G1, RP11-705C15.2, TLE4, RP11-48B14.1, MROH8, MRPL18, IFNGR1, CCL2, MAN1C1, PARP11, TDRD6,
CCL7, EVI2B, YPEL5, STK17B, COX16, RPS18P12, TMEM35B, MAFB, UBE2W, NEDD4L, CD3D, FPR3, FCGR1BP, RP11-365F18.3, CFAP221, ZNF788P, ST8SIA4, KCNJ15, CCNH, ELF1, FXN, MTND1P23, MS4A6A, MT1G, CGRRF1,
HCLS1, MILR1, BID, DBI, CNOT2, MAFF, MYO9A, AIF1, ZNF844, MAEA, TNFAIP6, LGALS2, CRYZL1, PABPC3, EFHB, ZNF527, OR7E37P, ANKRD12, DNAAF1, LGALS4, SDCCAG8, RP11-209M4.1, TLR2, PLEKHA3, LILRA5

Transcription factor: ZNF599 (zinc finger protein 599)
